Differentially expressed WT and heterozygous WT1 KO mice in the glomeruli 4 weeks
Homo sapiens, Enrichr library Enrichr Users Contributed Lists 2020

Set type: gene lists contributed by users
Resource: https://maayanlab.cloud/Enrichr

Genes (1230):
AADAT, AAGAB, ABAT, ABCA1, ABCA2, ABCA5, ABCA9, ABCG1, ABCG5, ABCG8, ABI2, ABLIM3, ABR, ABRA, ACER2, ACHE, ACKR2, ACKR5, ACOT7, ACSL6, ACSM3, ACTA2, ACTB, ACTG1, ACTN1,
ACVR1B, ACY3, ADAM12, ADAM22, ADAM9, ADAMTS1, ADAMTS12, ADAMTS14, ADAMTS16, ADAMTS17, ADAMTS2, ADAMTS8, ADAMTS9, ADAMTSL4, ADARB1, ADCY1, ADCY3, ADCY5, ADGRE1, ADGRF5, ADGRG6, ADGRL3, ADM, ADNP, ADRA1D,
AEBP1, AGFG1, AHNAK, AIF1L, AIFM3, AK1, AK5, AKAP12, AKAP6, ALAD, ALCAM, ALDH1A2, ALDOB, ALOX5AP, AMACR, AMD1, AMOTL1, AMOTL2, AMPH, ANGPT2, ANGPT4, ANGPTL2, ANGPTL4, ANKDD1B, ANKLE1,
ANKRD1, ANKRD2, ANKRD63, ANLN, ANO1, ANTXR1, ANXA1, ANXA2, ANXA2P2, ANXA3, ANXA4, ANXA5, ANXA6, AOC1, AOC3, AP1S2, APLN, APLNR, APLP1, APOE, APOLD1, APP, ARHGAP18, ARHGAP29, ARHGAP32,
ARHGDIB, ARHGEF16, ARHGEF37, ARL4C, ARL4D, ARNT2, ARPC3, ARPP21, ARRB1, ART3, ART4, ASB10, ASB15, ASIC2, ASNS, ASPH, ASPM, ASPNAT, ASS1, ASTN2, ASXL3, ATOH8, ATP13A3, ATP2A3, ATP8A1,
ATP8B1, ATP9A, AURKA, AURKB, AVPI1, AVPR1A, B2M, B3GALNT2, B3GALT2, B3GNT8, BASP1, BATF, BBOX1, BCAM, BCAN, BGN, BHLHE40, BLMH, BMP1, BMP2, BMP4, BMP7, BMPER, BMPR1B, BMX,
BOK, BRCA1, BRINP1, BRWD1, BTAF1, BTC, BTNL9, BUB1, BUB1B, C1QTNF1, C1QTNF2, C1QTNF5, C1QTNF6, C1QTNF7, C3, C3AR1, C7, CACHD1, CACNA2D2, CACNB3, CADM1, CALD1, CALM1, CALM2, CALU,
CAMKK1, CAPG, CAPN2, CAPN3, CARNS1, CBLN4, CCBE1, CCDC102A, CCDC141, CCDC170, CCDC184, CCDC3, CCDC68, CCDC86, CCL2, CCNA2, CCNB1, CCNB1IP1, CCNB2, CCNF, CCR2, CD200, CD248, CD276, CD2AP,
CD36, CD44, CD46, CD53, CD74, CD93, CDC14A, CDC20, CDC42EP3, CDC42SE2, CDCA2, CDCA3, CDH11, CDK1, CDK19, CDK6, CDKN1A, CDKN1C, CDKN2A, CDKN2B, CDKN2C, CDON, CDR2, CDSN, CEACAM1,
CEACAM5, CEACAM6, CEACAM7, CELF2, CENPE, CENPF, CEP55, CEP85L, CERK, CERS6, CFAP43, CFH, CGNL1, CGREF1, CH25H, CHN1, CHST15, CITED2, CKAP2, CKAP2L, CKAP4, CLDN1, CLDN5, CLEC7A, CLIC5,
CNDP2, CNN2, CNTNAP2, COL12A1, COL14A1, COL1A1, COL27A1, COL3A1, COL5A2, COL5A3, COL6A3, COL8A1, COLEC12, COLGALT1, COPZ2, CORO1A, COTL1, COX4I2, CP, CPE, CPNE3, CPNE4, CPNE7, CPNE8, CREB3L1,
CRIM1, CRIP1, CRTAP, CSDC2, CSNK1A1, CSRP1, CTNNAL1, CTSK, CTSL, CTSS, CTSV, CTTNBP2, CX3CL1, CXCL1, CXCL13, CXCL16, CXCL2, CXCL3, CYBB, CYP1B1, CYP2E1, CYP2S1, CYP4B1, DACT1, DACT2,
DAG1, DAPK2, DBF4, DBN1, DCHS2, DCN, DDR2, DENND3, DES, DGKG, DHCR24, DHCR7, DIAPH3, DKK2, DLC1, DLGAP1, DLK2, DLL1, DLL4, DNAH2, DNAH6, DNASE1L1, DOCK4, DOCK5, DPYSL2,
DSE, DST, DUSP15, DYNLL1, DYNLL2, DZIP1, E2F8, ECI2, ECT2, EDA2R, EDN1, EDNRA, EDNRB, EFEMP1, EFEMP2, EID1, EIF3B, ELF4, ELMO1, ELMO2, ELMOD1, EMILIN1, EML1, EMP2, EMP3,
ENAH, ENDOD1, ENHO, ENO3, EPB41L4A, EPHA3, EPHA6, EPHB1, EPHX1, EPHX2, EPN3, ERCC1, ERGIC1, ERICH4, ESYT1, ESYT2, EYA1, EYA4, EZH1, EZR, F2R, FA2H, FAH, FAM114A1, FAM13C,
FAM81A, FANCD2, FAT1, FAT4, FBLIM1, FBLN2, FBLN5, FBLN7, FBN1, FBXO30, FBXO4, FCER1G, FDFT1, FERMT3, FGA, FGD2, FGF2, FGFRL1, FGG, FILIP1L, FKBP10, FLNA, FLNC, FLRT1, FMNL2,
FMO1, FN1, FNBP1L, FNDC5, FOSB, FOXM1, FREM1, FREM2, FRMPD2, FRMPD2B, FRZB, FSCN1, FSTL1, FSTL3, FXYD6, FXYD6P3, FYN, GAB2, GAB4, GABPB2, GABRA4, GABRB1, GADD45B, GADD45G, GALC,
GAS7, GBP1, GBP2, GBP3, GBX1, GDA, GDF10, GDF11, GDF5, GDF6, GDNF, GEMIN4, GFPT2, GGT1, GGT2P, GGT3P, GGT5, GGTLC1, GGTLC2, GGTLC3, GJA3, GLB1L2, GLB1L3, GLCCI1, GLIPR2,
GLIS3, GLYAT, GNAI1, GNAO1, GNG2, GPAM, GPC3, GPC6, GPD2, GPIHBP1, GPR141, GPR176, GPR39, GPRC5A, GPX7, GREM2, GRHL1, GRHPR, GRIA4, GRIP1, GRN, GRP, GSDMD, GSN, GSS,
GTSE1, GULP1, H6PD, HAO2, HAVCR1, HBEGF, HEPH, HEXA, HEXIM1, HEY2, HGF, HIGD1B, HILPDA, HJURP, HMCN1, HNRNPA1, HNRNPA1L2, HNRNPA1L3, HOXB9, HOXD10, HPCA, HRCT1, HRH1, HS6ST2, HS6ST3,
HSD11B1, HSD17B11, HSPA12A, HSPA1A, HSPA1B, HSPA2, HSPB1, HSPB2, HTRA3, ICAM1, ICAM2, IER2, IFIT2, IGF1, IGFBP6, IKBKB, IL10RA, IL17RD, IL1R1, IL25, IL34, IL36R, IL7, INMT, INPP4A,
INPP5K, IP6K3, IQCJ, IQGAP1, ISYNA1, ITGA11, ITGA2, ITGA5, ITGA9, ITGAM, ITGAX, ITGB1, ITGB7, ITGB8, ITPR3, JAG1, JAM2, JARID2, JDP2, JMJD7-PLA2G4B, JPH2, JUN, KANSL3, KAZN, KCNB2,
KCND3, KCNE4, KCNG2, KCNK1, KCNMB1, KDELR3, KDM6A, KDM7A, KHDRBS3, KHK, KIF11, KIF23, KIF2C, KIRREL2, KIT, KLF6, KLF7, KLHL30, KLHL6, KMO, KMT2C, KNL1, KNSTRN, KNTC1, KRABD3,
KRT80, KSR1, LAD1, LAMA1, LAMA3, LAMB1, LAMC1, LAMC2, LAPTM4B, LARS2, LCN2, LDAH, LDHD, LDLRAD3, LEF1, LFNG, LGALS1, LGALS3, LHX6, LIFR, LIMA1, LIMCH1, LINGO2, LMNB1, LMNTD1,
LMOD1, LOX, LOXL1, LOXL2, LOXL3, LPL, LPP, LRCH1, LRCH4, LRFN3, LRP1, LRP11, LRP2, LRRC1, LRRC10B, LRRC49, LRTM2, LTBP1, LTBP2, LUZP2, LYPD6, LYPD6B, LYRM9, LYST, MACF1,
MAFF, MAGED2, MAGI2, MAGI3, MALT1, MAML3, MAMLD1, MAN1A2, MAP4K3, MAP4K4, MAPT, MARCKS, MARCKSL1, MARK1, MAST4, MBNL1, MBP, MC4R, MCC, MCM2, MCM6, MECP2, MED17, MEGF10, MEP1A,
METRNL, MFNG, MFRP, MGAM, MGAT4A, MGLL, MGP, MICOS10-NBL1, MICU1, MID1, MIS18BP1, MKI67, MMAA, MMD, MME, MMP10, MMP11, MMP14, MMP16, MMP2, MMP27, MMP3, MNMIP1, MNS1, MOB2,
MOCS2, MOGAT1, MORN4, MPEG1, MPP2, MRC1, MRC2, MSR1, MTCL1, MTUS1, MXRA7, MXRA8, MYADM, MYCL, MYCLP1, MYH10, MYH11, MYL12A, MYL12B, MYL9, MYLK, MYLK3, MYO1B, MYO1E, MYO1F,
MYO5B, MYO6, MYOCD, MYOM1, NAB2, NARS2, NAT8, NAT8B, NBL1, NCAM1, NCAPH, NCF2, NCK2, NCKAP1L, NCKAP5, NCOA2, NCOA3, NCS1, NDRG3, NEBL, NECAB3, NECTIN4, NEK1, NELL2, NES,
NET1, NETO2, NEXN, NFIB, NGB, NGF, NHS, NID1, NID2, NKAIN2, NKD1, NOTCH2, NPDC1, NPHS1, NPNT, NPR1, NPR2, NPR3, NR4A1, NRBP2, NRP1, NRP2, NRXN3, NTF3, NTNG2,
NTRK2, NTRK3, NUAK1, NUSAP1, OAZ2, ODC1, OGN, OIT3, OLFML1, OLFML2B, OPCML, OPTN, OSGIN1, OSMR, P2RX1, P2RY1, P3H2, P3H3, P3H4, P4HA2, P4HA3, PADI4, PAG1, PAK1, PAM,
PAMR1, PAPPA2, PAQR6, PARD3B, PARM1, PARP4, PARPBP, PAWR, PAX2, PBXIP1, PCDH12, PCDH7, PCDH9, PCGF5, PCMTD1, PCOLCE, PCP4, PCSK6, PDE4B, PDE8B, PDGFA, PDGFC, PDGFD, PDGFRA, PDGFRB,
PDLIM1, PDLIM4, PDLIM5, PDLIM7, PDZD2, PDZK1, PDZK1P1, PEG3, PER3, PERP, PEX14, PFN1, PGF, PHACTR2, PHKA2, PHLDA3, PI15, PI16, PI4K2A, PICALM, PID1, PIK3CD, PIK3IP1, PIK3R1, PIM1,
PIP4K2A, PITPNC1, PKD1, PKM, PKNOX2, PKP2, PLA2G15, PLA2G4A, PLA2G4B, PLA2G7, PLAT, PLAU, PLAUR, PLCB1, PLCB2, PLCE1, PLCL1, PLD4, PLD6, PLEKHA5, PLEKHG1, PLEKHG5, PLEKHO1, PLIN2, PLK2,
PLOD2, PLPP3, PLPPR4, PLPPR5, PLVAP, PLXDC2, PLXNA2, PLXNA4, PM20D1, PMP22, PNKD, PNRC2, POLA2, POSTN, PPBP, PPCDC, PPFIBP2, PPIC, PPP1CC, PPP1R13B, PPP1R14A, PPP1R14B, PPP1R18, PRC1, PRDM1,
PRELP, PREX1, PRKAR2B, PRRG4, PRSS23, PRUNE2, PSG1, PSG3, PSG4, PSG6, PSG7, PSG8, PSG9, PSMB8, PSRC1, PSTPIP2, PTAFR, PTCH1, PTGDR2, PTGDS, PTGER2, PTGS2, PTN, PTP4A1, PTP4A2,
PTPN11, PTPN14, PTPRC, PTPRO, PTPRQ, PTPRZ1, PTS, R3HDML, RAB34, RAB37, RAB3B, RAB3C, RAB3D, RABIF, RAMP2, RAN, RAPH1, RARRES1, RASA4, RASA4B, RASGRF2, RASL12, RASSF10, RASSF2, RASSF4,
RASSF8, RBFOX1, RBP1, RCC1, RCN2, RCN3, RDX, RECK, REEP1, RELL1, REM1, RERG, RET, RFTN1, RGCC, RGL1, RGS4, RGS5, RHBDL3, RHOBTB3, RHOC, RHOD, RHOJ, RHPN1, RHPN2,
RHPN2P1, RIN1, RIN2, RNF144B, RNPEP, ROR2, RPAP3, RPS6KA3, RRAGD, RRM2, RTN4, RUNX1, RXFP2, RYBP, RYR3, S100A10, S100A11, S100A6, SAMD12, SAMD14, SAMD5, SAMHD1, SAT1, SCARB2, SCEL,
SCN2B, SCN7A, SCRN2, SDC1, SEC24D, SELE, SELENBP1, SELENON, SELENOP, SEMA3A, SEMA3B, SEMA3G, SEMA4B, SERF2, SERPINE1, SERPINE2, SERPINF2, SERPINH1, SERPINI1, SETBP1, SFMBT2, SGCE, SH3BGRL, SH3BGRL3, SH3BP2,
SH3BP5L, SH3TC2, SHC1, SHISA3, SHMT2, SIRPA, SKA1, SKIDA1, SLA, SLC15A2, SLC16A2, SLC17A1, SLC17A3, SLC1A2, SLC22A2, SLC22A7, SLC24A3, SLC25A24, SLC25A37, SLC25A40, SLC27A2, SLC27A3, SLC2A13, SLC31A2, SLC37A2,
SLC39A12, SLC3A1, SLC3A2, SLC41A2, SLC44A2, SLC45A4, SLC46A3, SLC48A1, SLC4A3, SLC4A7, SLC67A1, SLC68A1, SLC6A6, SLC7A13, SLC7A2, SLC7A8, SLC9A5, SLIT3, SMARCA2, SMC4, SMURF1, SMYD1, SNCAIP, SNED1, SNRK,
SNX31, SOAT1, SOCS2, SORD, SORT1, SOST, SOWAHC, SOX8, SP6, SPAG5, SPARC, SPARCL1, SPATS2L, SPC24, SPHKAP, SPI1, SPON2, SPP1, SPRED2, SPTBN5, SREBF1, SRMS, SRPX2, ST3GAL3, ST3GAL5,
ST3GAL6, ST6GAL1, ST6GALNAC6, ST8SIA4, STAB2, STAC, STBD1, STEAP4, STIL, STK39, STX11, STX1A, SULF1, SVEP1, SYBU, SYNC, SYNE1, SYNPO2, SYT12, SYT15, SYT15B, SYTL2, TAGLN, TAGLN2, TAL2,
TBC1D1, TBC1D9, TBX3, TCF23, TCP11L1, TEAD1, TEF, TEK, TENM2, TFRC, TGFA, TGFB2, TGFB3, TGFBI, TGFBR3, THBS1, THBS2, THBS3, THSD7A, TINAGL1, TKFC, TLR4, TLR5, TLR7, TM4SF1,
TMC7, TMED10, TMEFF2, TMEM120B, TMEM123, TMEM132E, TMEM164, TMEM182, TMEM255B, TMEM26, TMEM71, TMEM98, TMIGD1, TMOD2, TMSB4X, TMT1B, TMTC1, TNC, TNFAIP3, TNFRSF12A, TNFRSF19, TNFSF10, TNFSF13, TNFSF8, TNNT2,
TNXA, TNXB, TOLLIP, TOP1MT, TOP2A, TOX, TPM1, TPM2, TPM4, TPPP3, TPRA1, TPX2, TRABD2B, TRAV13-1, TRAV13-2, TRAV9-2, TREH, TRIB2, TRIL, TRIM24, TRIM58, TRIM71, TRPM4, TSHZ2, TSPAN15,
TSPAN6, TTC36, TTLL6, TUBA1A, TUBA8, TUBB2B, TUBB6, TWSG1, TXLNB, TXNDC12, TXNDC5, TXNIP, TYRO3, TYROBP, UAP1L1, UBIAD1, UCHL1, UCK2, UGT3A1, UGT3A2, UHRF1, ULBP1, ULBP2, ULBP3, USP13,
USP46, USP6NL, VAMP5, VAMP8, VANGL2, VAT1, VDR, VEGFC, VEGFD, VGLL3, VGLL4, VIM, VOPP1, VTCN1, WASF3, WDFY4, WDR86, WIF1, WIPF1, WNT8B, WSB1, WT1, XKR4, ZC2HC1A, ZDHHC15,
ZDHHC2, ZFAND5, ZMAT4, ZMYND15, ZYX
